Organism: Mus musculus
Source: Alliance of Genome Resources curated wild-type expression
Aspect: anatomical structure

Genes expressed here (68):
- Fgf8 (fibroblast growth factor 8): (TS17, RNA in situ) PMID:7768185; (TS15, RNA in situ) PMID:7768185
- Dlx2 (distal-less homeobox 2): (TS17, RNA in situ) PMID:21525287; (TS20, RNA in situ) PMID:21525287; 2 more
- Pcyox1 (prenylcysteine oxidase 1): (TS23, RNA in situ) PMID:21267068
- Lama1 (laminin, alpha 1): (TS20, RNA in situ) PMID:8359228
- Shh (sonic hedgehog signaling molecule): (TS17, RNA in situ) PMID:11744384; (TS19, RNA in situ) PMID:21525287; 3 more
- Nrp1 (neuropilin 1): (TS20, immunohistochemistry) PMID:8575331
- Mir9-2 (microRNA 9-2): (TS20, RNA in situ) PMID:23134481
- Chrna6 (cholinergic receptor, nicotinic, alpha polypeptide 6): (TS23, RNA in situ) PMID:21267068
- Six6 (sine oculis-related homeobox 6): (TS20, RNA in situ) PMID:21525287; (TS17, RNA in situ) PMID:21525287; 2 more
- Arx (aristaless related homeobox): (TS23, RNA in situ) PMID:21267068
- Cp (ceruloplasmin): (TS23, RNA in situ) PMID:21267068
- Notch1 (notch 1): (TS17, RNA in situ) PMID:12242712
- Notch2 (notch 2): (TS17, RNA in situ) PMID:12242712
- Anxa4 (annexin A4): (TS20, immunohistochemistry) PMID:8744441
- Hes3 (hes family bHLH transcription factor 3): (TS20, RNA in situ) PMID:9152013
- Plce1 (phospholipase C, epsilon 1): (TS23, RNA in situ) PMID:21267068
- Eps15l1 (EGFR pathway substrate 15-like 1): (TS20, immunohistochemistry) PMID:10906484
- Tll2 (tolloid-like 2): (TS23, RNA in situ) PMID:21267068
- Dbx1 (developing brain homeobox 1): (TS15, RNA in situ) PMID:12361972
- B230354K17Rik (RIKEN cDNA B230354K17 gene): (TS23, RNA in situ) PMID:21267068
- Mir9-1 (microRNA 9-1): (TS20, RNA in situ) PMID:23134481
- Lhx1 (LIM homeobox protein 1): (TS17, RNA in situ) PMID:21525287
- Ptprm (protein tyrosine phosphatase receptor type M): (TS20, knock-in reporter) PMID:12895029
- Bmp4 (bone morphogenetic protein 4): (TS17, RNA in situ) PMID:1893873
- Six3 (sine oculis-related homeobox 3): (TS17, RNA in situ) PMID:21525287
- Notch3 (notch 3): (TS17, RNA in situ) PMID:12242712
- Kank1 (KN motif and ankyrin repeat domains 1): (TS23, RNA in situ) PMID:21267068
- Tgfb2 (transforming growth factor, beta 2): (TS16, RNA in situ) PMID:7485998; (TS15, RNA in situ) PMID:7485998
- Pcp4 (Purkinje cell protein 4): (TS17, RNA in situ) PMID:12609609
- Six3os1 (SIX homeobox 3, opposite strand 1): (TS15, RNA in situ) PMID:17084678
- Inhbb (inhibin beta-B): (TS18, RNA in situ) PMID:7821227; (TS20, RNA in situ) PMID:7821227
- Ncam1 (neural cell adhesion molecule 1): (TS21, knock-in reporter) PMID:9482932; (TS21, RNA in situ) PMID:9482932
- Wipi1 (WD repeat domain, phosphoinositide interacting 1): (TS23, RNA in situ) PMID:21267068
- Gns (glucosamine (N-acetyl)-6-sulfatase): (TS23, RNA in situ) PMID:21267068
- Cfap44 (cilia and flagella associated protein 44): (TS23, RNA in situ) PMID:21267068
- Slc4a4 (solute carrier family 4 (anion exchanger), member 4): (TS23, RNA in situ) PMID:21267068
- Iqcj (IQ motif containing J): (TS23, RNA in situ) PMID:21267068
- Adamts9 (ADAM metallopeptidase with thrombospondin type 1 motif 9): (TS20, RNA in situ) PMID:15939373
- Itgb1 (integrin beta 1 (fibronectin receptor beta)): (TS23, RNA in situ) PMID:21267068
- Cfap126 (cilia and flagella associated protein 126): (TS23, RNA in situ) PMID:21267068
- Rax (retina and anterior neural fold homeobox): (TS19, RNA in situ) PMID:21525287; (TS17, RNA in situ) PMID:21525287
- Galnt2 (polypeptide N-acetylgalactosaminyltransferase 2): (TS20, RNA in situ) PMID:11159923
- Rspo2 (R-spondin 2): (TS23, RNA in situ) PMID:21267068
- Serinc5 (serine incorporator 5): (TS23, RNA in situ) PMID:21267068
- Foxj1 (forkhead box J1): (TS23, RNA in situ) PMID:21267068
- Dusp14 (dual specificity phosphatase 14): (TS23, RNA in situ) PMID:21267068
- Ttc6 (tetratricopeptide repeat domain 6): (TS23, RNA in situ) PMID:21267068
- Nwd1 (NACHT and WD repeat domain containing 1): (TS23, RNA in situ) PMID:21267068
- Rfx2 (regulatory factor X, 2 (influences HLA class II expression)): (TS23, RNA in situ) PMID:21267068
- Pde10a (phosphodiesterase 10A): (TS23, RNA in situ) PMID:21267068
- Serpine2 (serine (or cysteine) peptidase inhibitor, clade E, member 2): (TS17, RNA in situ) PMID:8306878
- Snx18 (sorting nexin 18): (TS23, RNA in situ) PMID:21267068
- Cbln1 (cerebellin 1 precursor protein): (TS21, RNA in situ) PMID:36395107; (TS21, immunohistochemistry) PMID:36395107
- Slit2 (slit guidance ligand 2): (TS21, RNA in situ) PMID:10349621; (TS15, RNA in situ) PMID:10349621; 1 more
- Amigo3 (adhesion molecule with Ig like domain 3): (TS23, RNA in situ) PMID:21267068
- Fgfbp3 (fibroblast growth factor binding protein 3): (TS23, RNA in situ) PMID:21267068
- Ppm1a (protein phosphatase 1A, magnesium dependent, alpha isoform): (TS20, RNA in situ) PMID:12151101
- Cxcr4 (C-X-C motif chemokine receptor 4): (TS17, RNA in situ) PMID:10479460; (TS20, RNA in situ) PMID:10479460
- Gba2 (glucosidase beta 2): (TS23, RNA in situ) PMID:21267068
- Ifne (interferon epsilon): (TS23, RNA in situ) PMID:21267068
- Zfp799 (zinc finger protein 799): (TS23, RNA in situ) PMID:21267068
- Hes1 (hes family bHLH transcription factor 1): (TS20, RNA in situ) PMID:23134481; (TS20, immunohistochemistry) PMID:23134481
- Galnt1 (polypeptide N-acetylgalactosaminyltransferase 1): (TS20, RNA in situ) PMID:11159923
- Frem2 (Fras1 related extracellular matrix protein 2): (TS23, RNA in situ) PMID:21267068
- Pomc (pro-opiomelanocortin-alpha): (TS20, RNA in situ) PMID:8638120
- Kitl (kit ligand): (TS20, immunohistochemistry) PMID:10364428
- Dbpht2 (DNA binding protein with his-thr domain): (TS26, RNA in situ) PMID:12684778; (TS23, RNA in situ) PMID:12684778
- Fzd5 (frizzled class receptor 5): (TS20, RNA in situ) PMID:21525287; (TS21, RNA in situ) PMID:21525287; 2 more

Structure: diencephalon floor plate
Identifier: EMAPA:16903
Parent terms: is a floor plate; part of diencephalon
